# B-type glycerophospholipase activity

Organism: Drosophila melanogaster
Source: Gene Ontology annotations
Aspect: molecular function
Evidence codes: ISS sequence or structural similarity

A glycerophospholipase activity that cleaves both fatty acisd attached to the sn-1 and the sn-2 position of the glycerol group of a glycerophospholipid. Substrates include phosphatidylcholine and phosphatidylethanolamine.

Genes annotated directly (1):
- sws (swiss cheese): enables, ISS

Identifier: GO:0102545
Synonyms: B-type phospholipase activity; phosphatidyl phospholipase B activity; phospholipase B activity
Parent terms: is a glycerophospholipase activity; is a carboxylic ester hydrolase activity
